Gene set: SNU869
Species: Homo sapiens
Database: Harmonizome dataset CCLE Cell Line Gene Expression Profiles
Description: cell line derived from biliary_tract (Cancer Cell Line Encyclopedia)
Set type: cell line
Association: gene-cell line associations by differential expression of gene across cell lines
Measurement: gene expression by microarray

High expression (531):
FAM81B, CFAP126, SPATA8, CFAP73, CFAP276, CFAP45, CIMAP3, VWA3A, YIPF4, WDR45B, WDR38, FATE1, CUEDC1, TMC5, GAS8-AS1, RSPH4A, GFPT1, EREG, CLIP4, TMEM51-AS1, BANF2, CA7, C10orf53, SPATA32, ANKUB1,
LINC00028, CDX4, FOXJ1, PRR29, MLF1, KPNA2, DEFB118, CIMIP2B, APOBEC3G, RAB40B, C3orf49, LCN2, CSN1S2AP, RIBC1, WDR31, ZNF638, RNF135, B2M, ACSL1, RNASE1, GLYAT, RLBP1, LCOR, CHST4, LOC100129476,
CCDC40, TSPO2, ZBBX, CSHL1, MORN5, LRRC10B, DKFZP434A062, RAX2, ARHGAP12, FUT5, CYP2A6, FOXK2, KRTAP10-11, DNAH7, APOBEC3B, ACKR5, MMP7, CNTFR, CLNK, LEMD1, ADIG, RPGR, SLC16A11, DMRTA1, NMD3,
FNDC7, TSGA13, LOC221122, KRT23, CCPG1, MAS1L, CFAP157, PRR32, TCN1, DRC1, B4GALNT4, APRG1, LELP1, NFU1, LOC145694, LOC100288123, SLC39A11, GAA, PPP1CB, PRKAR1A, HSPB9, LGALS9, IQCF3, H1-8, SLC13A5,
PRDM12, CACNA1S, PRSS22, RSPH3, TRBV24-1, DNAAF11, DRC2, CCDC57, AQP5, BCL2L15, EEIG1, OR1F1, KSR1, RHOT1, AQP6, C3P1, KLF17, TAS2R1, ELF5, B4GALT5, DNAI7, CCL21, LINC02873, MUC20, CFAP74,
MILR1, CCDC13, LOC100133461, FER1L5, TRHR, SMCP, DNAH6, RSPH6A, EHBP1, LOC339568, NPHS2, ZPBP, LY75, HEXD, PRM1, C16orf54, APCS, WIPI1, CMTM7, SMYD1, ADARB2-AS1, PRB3, TEX47, LINC00347, TMEM239,
TPPP2, CHRND, PMCHL1, ACSL5, VMP1, GDF3, NUTM1, CIMAP1B, GHRL, CNGA4, C11orf16, HLA-DQB2, MAP2K6, MYRF-AS1, LRTM2, LRAT, TRAV9-2, PTPRU, ZMYND10, TOM1L1, FUCA1, C15orf62, OR51I1, KLK6, C16orf82,
CD209, HYDIN, CRYGC, TRAK1, CHRNA2, KRCC1, MANSC1, ACACA, FRK, ODAD1, SLC16A8, PNMA8B, NMUR1, MORN3, PIGR, MSMO1, B3GAT1-DT, INSL3, MAS1, DDO, LOC100131655, POU3F4, TTLL10, PCTP, MAGI1-IT1,
CCDC172, LINC00326, PRSS33, PRRG3, TSSK4, GREP1, FAM222B, SMC1B, AIG1, ACSM3, ZACN, PLSCR1, SSPOP, WDR44, KIR2DS4, KRT82, OR5I1, C7orf57, SHISA7, DDX5, DNALI1, KRT12, IFT80, FANCD2OS, TXNDC2,
MED13, SERPINA5, FOXP3, TTTY5, ZC2HC1C, LINC00112, LOC100129935, KY, NLGN3, FZD7, NDRG2, PSG11, CLEC10A, STEAP2, IL20RB, BASP1-AS1, HAO2, SERPINA3, SERPINA4, RARRES1, ATP8B3, MYH8, PPIL6, MPV17L, ENDOD1,
MCHR2, DRC12, OR8B8, LOC339685, IGLV3-1, CARMIL3, MMEL1, LOC255654, LINC02875, EHF, MAK, ZNF366, SPRN, AOC4P, SLC22A2, SNORD8, SECTM1, SPACA1, INTS2, CXorf38, MKRN7P, BPIFA1, RASGRF1, SLC16A6, NF1,
CFAP43, CD164, HPYR1, EFHC1, BARX2, SLC16A5, CCL24, NEUROD4, PCDHGA9, C1QA, LOC100652768, TEKT1, ROCK2, CACNB1, ST14, SLC26A9, OR10H1, INSRR, VWF, SHPK, RBP1, IFI35, LOC729173, DLG5, MYORG,
CD160, DNAL4, PLIN5, OR52A1, EIF2AK2, IL21, TESC, SRCIN1, B4GALNT3, DDX60, MYO15A, EFHB, NOXO1, LILRB5, NLRP6, BATF2, CLDN10, RSPH14, SSTR3, GFRA4, RSPH1, SCOC, ADH4, TMPRSS3, MS4A6E,
CD1B, SSC5D, RNASE7, MCEE, FNDC8, PROM1, LRRTM1, SELENOT, SPMIP9, PGLYRP1, LOC100130502, STIM1, SERPINA1, SYNE2, CAPS, GLP1R, SPATC1, CFAP54, LOC283194, CEACAM3, RS1, RNF13, ENKUR, HJV, HRH2,
POM121L2, KRT74, PLEKHS1, DCBLD2, LOC401324, LINC00482, HIPK4, ONECUT3, KRT19P2, MYH2, WFDC10A, SEMA3B, OR51B2, IFI44L, MELTF, CFAP300, FLJ23867, MBL1P, RNF213, EFHC2, MFSD1, AWAT1, KCNC4, TMEM17, PACSIN2,
DAB2IP, ERLN, SPRR4, CES1P1, ANXA2P1, FHIP1A, DNAI1, SIGLEC1, BAIAP3, CFAP107, NOXA1, TPPP3, LINC00184, TMEM105, RSPH9, SLC67A1, LOC340107, CD2AP, RETNLB, TGM4, KCNJ9, WWC2-AS2, RBP5, GPR55, CCDC63,
LILRA5, CLBA1, SLC22A7, ENDOV, TSKS, PPBPP2, VWA1, CTRC, FAM47C, FAM117A, GRIN2B, PIH1D2, PLCH1, SMTNL1, LOC100130548, LASP1, OARD1, FOXN4, RPGRIP1, SP100, CXCR1, OR2F2, TMEM231, ARL4D, LOC100506790,
SMIM5, COX4I2, NUP62CL, CDSN, IFNA6, ST7-AS2, GOLM2, ZBTB7A, IGLV4-3, HCRTR1, IFI6, DEFB119, CLCN3, ART1, GALR1, PRDM16, DRC7, MST1L, SHBG, IGF2-AS, PHLDA2, SLC67A1-AS, SPAG16, DUSP6, HSP90AA1,
ZNF292, CD101, SIRT7, SLFN13, BIK, KCNA10, MINDY2, ENPP4, HOXA-AS3, PLB1, PGLYRP3, PRB1, STAC2, C2CD4B, IER5L, TMEM163, SYCE1, ANGPTL8, CTRB2, PPIL4, IGLON5, LCN1, MT3, CIMAP1C, IDH1,
TEKTL1, KRT25, STPG1, IGSF22, ZNF214, TBX10, TAB2, PDX1, TCF7L2, EFCAB6, G6PC2, ZNF474, CLMN, PRKCA, NEU3, PLSCR2, C1orf198, PANX2, BEAN1, PAX4, ITPKA, SYNRG, LOC441025, PRODH2, BACH1,
CYB561, MPHOSPH10, SCNN1A, BPIFB2, SUZ12, TMEM86A, LOC100130331, CACNG5, KLHDC7A, SLFNL1, HIP1R, SPATA31H1, AK7, DEFB127, IFI27, GPR37L1, SPATA31D1, METTL27, KCNS1, GJB4, RTL9, NPLOC4, TNFSF10, ERVV-1, ULBP1,
TTC23L, C2CD4C, TNP1, HTR3B, CFAP221, FRMD8

Low expression (705):
GPATCH1, ZNF565, CCT7, TIMM29, TBCB, KXD1, EID2, ZBTB35, DGUOK, IDO2, ATG10, DDX49, RPP40, ATP13A1, WDR70, NLN, RAD1, DMAC2, NOSIP, USP14, DNLZ, ALMS1, POLR3F, URI1, TIMM50,
EMC8, EIF3K, ELP5, DROSHA, RIOK1, MCUR1, UQCRQ, RUVBL2, NADK2, NDUFB7, MRPL53, PRMT1, PRPF31, MRPL4, UPF3A, UBE2K, LSM2, GTF3A, HCG18, NXT1, TRIM27, CDC16, GADD45GIP1, DUSP11, ABHD13,
AP2S1, UBA52, DDX46, REX1BD, DPY19L3, GMDS, SNRPC, UBXN8, TMEM230, RAP2A, SMARCAL1, IPO11, C8orf33, DMAP1, TAF5, TMEM160, MAPK14, TRMT6, KPTN, MCOLN1, NOL8, ANKRD52, ANAPC7, ELOF1, SLAIN2,
INPP5E, CDC37, EIF3G, PRPSAP2, TTC31, PPWD1, ZNF622, PEMT, SNRNP48, NCBP3, BNC1, SLC13A1, NDUFS7, DXO, USP10, ZNF574, RBBP9, NOP14, CUTA, COX4I1, WDR36, MRPL19, MAP2K2, VCP, ZZEF1,
PFAS, NELFE, BRIX1, PSMG4, YTHDC2, DAXX, LRRC8D, TTC32, AP1M1, TRAPPC5, ZFR, FARS2, GYS1, PRRC1, RMC1, UBE2M, LIN37, HTRA2, RNF115, CCDC124, POP4, MYPOP, UBAP1, PAF1, TPRKB,
MAPK7, SUGP2, SCFD2, SRP72, IDH3B, GRPEL1, RFXANK, FDX2, BABAM1, C2orf76, NFXL1, MRPL34, LSM1, FARSA, RPS11, ZNF324, CMC4, RPA1, PCDH20, IPO5, HNRNPC, SKIC3, ARB2A, METTL22, AKAP8,
DYM, ANKRD16, HSBP1, PRKACA, TFEC, LSM7, ZNF507, WRN, ANAPC4, PHF23, NOX4, SMIM13, DHX16, SNRNP70, XRCC4, PDS5B, AFG3L2, LAMTOR2, GUF1, SLC17A8, ZBED11, PPIP5K2, FAM32A, POLR1G, BOLA3,
SLC25A11, TDP2, KBTBD6, CPAP, ZNF587, NDUFA13, TXNDC15, POLR2I, LOC100289098, RPS27A, KIAA0825, WDR83OS, TMEM167A, LYRM7, MFF, MTMR9, MAP6D1, ZNF134, THOP1, XRN2, DPM3, RBM42, SNRPB2, ALKBH7, CRNKL1,
ADD1, ZNF805, SIN3B, ENDOG, PIK3C3, HINT1, SRSF3, LSM14A, GCDH, SARS2, BAX, TMEM11, CSNK2B, MIMS1, LYRM4, TGDS, RIOK2, DMXL1, CDK7, THOC1, ZNF473, MRPL54, COMMD10, MTREX, TCF25,
STAMBP, DHX29, U2AF1L4, RNF4, PIK3R2, CEP78, RAD17, TBC1D7, DDHD2, NDUFAF6, ZNF8, CARS2, CRLS1, POC5, GIN1, PRADC1, MCTS1, SRR, SMIM7, MRPS12, TNPO1, PNPLA6, PRP4K, SPG7, LOC100130503,
UTP15, ELAC2, DHX33, SMYD5, TSC22D1-AS1, HAUS3, NOL7, DNER, EXOC2, CALM3, CCNH, POLR3C, ZC3H12D, CYCS, AIMP2, ATP5MC1, PGBD1, CHSY3, NAA35, MARCHF2, CLPP, SNRPD2, COL21A1, FAM120C, GCFC2,
MUM1, TMEM147, PTCD2, CDADC1, C19orf12, SAMD1, TAF9, PAAF1, EMC6, PPAN, CAD, PSMB6, EHMT2, EEF1E1, UQCC2, NDUFA11, DDHD1, SEC24D, RPS6KC1, TUBGCP3, C19orf53, ELP1, PGGT1B, PKD1L1, NAA16,
TDRD3, PSMD8, PIH1D1, BTF3, ZCCHC10, NDUFS4, TRMT1, SNX16, SMYD4, DTNBP1, ASH2L, WDR46, SUGT1P3, PIN1, GIMAP7, NDEL1, LENG8, SAE1, ZKSCAN4, ZSCAN26, MACROH2A1, MVB12A, DNAJC21, MBD3, POLB,
GEMIN4, PCGF3, DACH1, FLJ38379, RPL27A, PSTK, WDR41, BICD2, MRPS26, ZNF45, MED26, C9orf40, SEH1L, TAF1B, BAG1, SUB1, CEP76, ZCCHC7, NDUFA3, ZNF468, NIPBL, TIMM13, TUBGCP2, NMRK2, CXXC1,
PWP1, ABCF1, TAF11, PFDN6, HNRNPCL1, TRAPPC2L, RNASEH2A, ULK4, NUFIP1, ZNF576, EXOSC3, DDX53, C5orf24, MTHFSD, CEP192, RFC1, XXYLT1, KGD4, HAUS7, FASTKD5, STOML2, SNRPD1, BRD4, VPS16, SRP19,
SUPT20H, NAA38, CTDP1, NAPB, C6orf136, IYD, TAMALIN, PLPPR2, TRIM62, MRM3, UPF1, RP9P, ATP5F1D, CARM1, ACBD6, APC, ZNF225, GPS2, COX6B1, FANCG, BAG4, NCOA1, ATF2, HSPBP1, B3GLCT,
ZNF101, LIPI, MIER3, MIB1, THOC6, UBE2B, AP3B1, SPDL1, PSMA2, SMYD3, COPS3, RNASEH2B, ACOT13, CRYBA1, RAPGEF6, NEFM, LRPAP1, LETM1, SPRYD7, JCHAIN, USP22, DNM1L, WDR18, NAA80, LIAS,
MED11, MAEA, IL13RA2, SKP2, ITGB1BP1, POLR1E, TRIM26, ABT1, ERCC8, ZNF180, ZNF227, ARHGAP35, HSD17B4, ZNF526, ISOC2, ELAVL1, PIGG, CEP68, ARHGEF7, SNHG9, DCAF16, APBB3, PEBP1, ABHD17B, NUP62,
ALKBH6, KPNA3, LOC100507221, GTPBP3, SNAPC2, ACSL6, GPANK1, ZNF304, TOMM5, CMC2, SFSWAP, ZNF333, TPGS2, FAM193A, ARMC6, PET117, ZNF653, DANCR, GOLGA7, ISCA1, POLR2J, FASTKD3, NAIF1, ING1, VPS37A,
USP21, C18ORF21, CDK8, RPS19, BMP2K, UPP2, AP5S1, GPI, ZNF271P, SLC30A5, XRCC1, SUCLA2, SEPHS1, CHAMP1, HDAC8, MIS12, RPS16, MTG1, PRMT7, ELP3, PCSK2, CNOT7, TMEM165, FBXL12, DVL2,
STAG3L4, SPATA22, RHOBTB2, ZBTB9, CLTA, ETV2, ACTR8, SMIM26, TTI2, LOC440434, SLC10A4, EPS15L1, ECHS1, ZNF34, JARID2, LOC100287015, TENT5C, KLHL18, TMEM39B, ZNHIT6, C7orf25, NHP2, ZNF586, AKT2, MDC1,
YAE1, ZNF385B, QTRT1, IFNA8, RAD50, ZBTB5, DCUN1D4, FIP1L1, DIS3L, ZNF343, NAALAD2, ANKRD27, SMIM12, BORA, PSMG2, NDRG3, NDUFAF5, PCIF1, PAICS, DHX35, ZNF428, VARS2, MCF2L2, LUC7L, PLP1,
ZNF572, CLHC1, TIGD7, DIS3, SGTB, KEAP1, TUBB, MED16, C1QBP, CDK5RAP1, DORIP1, NAA10, COMMD5, ZFP1, TMTC4, VDAC3, ZNF175, ZNF273, ZNF480, ZNF137P, PRRC2A, ATG16L1, HACL1, SOS1, USPL1,
RXRB, SCAI, ADAMTS10, HSDL1, FMC1, RNF8, YKT6, APTX, COX7A1, SEC24A, PDCD2, RAVER1, RAD52, CSNK1G3, NSD3, ZSCAN21, ZFP69B, TOMM22, ATG4D, MRPS27, FIBP, RPAP2, TRIM28, CMTR1, GEMIN7,
NRF1, AIFM1, TXNL1, FXN, GLCCI1, SCO1, ASB15, DLGAP1, TADA2B, H1-4, RNF166, LSM4, THRAP3, ARL2, RPUSD2, NSFL1C, DEF8, SLC25A15, PSENEN, CYC1, IGFLR1, DMAC1, EXOC1, SUPT5H, GZF1,
MICOS13, ATP5F1A, SAFB, ATP5ME, RPE65, WDR7, DDX39A, HSD17B6, UQCC5, PUS7, ATG12, COPE, ABCA11P, TLR2, ZNF684, LINC00339, UBAP2L, CLN5, MRFAP1, HTT, TTC17, LIG4, WBP4, ZNF580, CHML,
GAPDH, PIAS2, PPP1R21, AKAP10, MRPS30, RAP1GDS1, MED25, ZNF700, SWSAP1, HSPA4, SUGP1, AGGF1, TRPC4AP, PIGN, FBL, FIRRM, MYO9B, CTNNBL1, GCLM, DIMT1, SSR1, RBM45, LYAR, INO80E, OBI1,
ATMIN, ORC5, ABCD2, FBXO9, KRI1, MOGS, RNF25, LYG1, MOCS2, UBTF, DUS3L, COMMD8, TIMM8A, POP5, CAMLG, LOC100128288, FEM1A, PPIL1, SAC3D1, MINDY3, SKP1, SMIM20, RABEPK, SLC9A3-OT1, RALGAPB,
NDUFS5, MSANTD3, COX14, SENP7, GTF2F1
